Gene set: IGR1 SKIN
Species: Homo sapiens
Database: Enrichr library Cancer Cell Line Encyclopedia
Set type: genes highly expressed in a cancer cell line relative to other lines
Resource: https://portals.broadinstitute.org/ccle/home

Genes (145):
ABCB5, ABCG5, ACTG2, APOLD1, ATOX1, ATP6V0D2, BCAS3, BEST1, BIN3, BIN3-IT1, CA14, CAPN3, CCDC81, CDK2, CFAP61, CHL1, CHL1-AS2, CNDP1, CSMD1, CST2, CTLA4, CTNNB1, DCT, EDNRB, ELSPBP1,
EN2, ENPP1, ENTHD1, EXTL1, FABP7, FAM167B, FMN1, FOXR2, FRZB, GAPDHS, GPR143, H1-9P, HAUS6, HCCAT5, HHAT, HSPB2, IFT81, IGF1, IGSF11, IL12RB2, IL1RAPL1, KCNN2, KCP, KIAA1549L, KLHL34,
KRT86, LINC00473, LINC00518, LINC00520, LINC01588, LOC100128288, LOC100505912, LOC100506154, LOC100506331, LOC100506459, LOC100507039, LOC100507424, LOC157273, LOC158696, LOC284801, LOC285000, LOC285401, LOC386597, LOC441601, LOC645591, LRGUK, MBL2, MCF2L, MDGA2, MEGF10,
MGC16025, MINAR1, MITF, MLANA, MLIP, MMP12, MMP8, MTMR9LP, MYOZ2, NAA11, NCKAP5L, NR4A3, OCA2, OMG, OR7A5, OR8D2, PAEP, PAX3, PFKFB4, PHACTR1, PKNOX2, PLA1A, PLAA, PLAAT1, PLB1,
PLP1, PMEL, PNPLA3, PPARGC1A, RAD52, REXO6P, RGS1, RHOJ, ROPN1, S100B, SEMA6A, SH3PXD2B, SH3TC2, SHC4, SLAMF9, SLC16A6, SLC28A3, SLC45A2, SLC5A4, SMCO3, SNCA, SOST, SPACA3, ST6GALNAC3, STGC3,
SUFU, TBC1D7, TCN1, TDRD3, TEKT3, TRIM51, TRIM62, TRIM63, TRMU, TRPM1, TRPV4, TYR, TYRP1, UBAP1L, UBR4, UCN2, USH2A, VPS33B, VPS53, XK
